Organism: Homo sapiens
Source: Probes & Drugs

Targets (6):
- KMT2A (lysine methyltransferase 2A): biochemical pActivity 4.95
- KDM4E (lysine demethylase 4E): biochemical pActivity 4.6
- MAPT (microtubule associated protein tau): biochemical pActivity 5.55
- MEN1 (menin 1): biochemical pActivity 4.95
- ALDH1A1 (aldehyde dehydrogenase 1 family member A1): biochemical pActivity 4.45
- RORC (RAR related orphan receptor C): biochemical pActivity 4.82

Compound: PD228981
